nephrotic syndrome type 1
Caenorhabditis elegans, Alliance of Genome Resources disease annotations

A familial nephrotic syndrome characterized by prenatal onset of massive proteinuria followed by steroid resistant renal disease that has material basis in homozygous or compound heterozygous mutation in the NPHS1 gene on chromosome 19q13.

Identifier: DOID:0080390
Synonyms: congenital nephrosis 1, Finnish type; Congenital nephrotic syndrome 1; Congenital nephrotic syndrome, Finnish type; Finnish congenital nephrosis; Finnish congenital nephrotic syndrome; idiopathic nephrotic syndrome
Parent terms: is a autosomal recessive disease; is a familial nephrotic syndrome
Evidence codes: IEA electronic annotation

Associated genes (1):
- syg-2 (Nephrin;Synaptogenesis protein syg-2): implicated via orthology, IEA based on NPHS1 (Hsa), hbs (Dme), nphs1 (Dre), sns (Dme)
